Organism: Homo sapiens
Source: Gene Ontology annotations
Aspect: biological process
Evidence codes: IEA electronic annotation

Genes annotated directly (1):
- TARBP2 (TARBP2 subunit of RISC loading complex): involved in, IEA

Further genes annotated to more specific terms (13):
BCDIN3D, LIN28A, TGFB1, BMP4, HNF1A, STAT3, DGCR8, ZC3H10, RIPK1, HOXB-AS3, TRUB1, LIN28B, IL6

GO term: regulation of miRNA processing
Any process that modulates the frequency, rate or extent of microRNA processing.
Identifier: GO:1903798
Synonyms: regulation of gene silencing by miRNA, production of miRNAs; regulation of microRNA-mediated gene silencing, production of microRNAs
Parent terms: is a regulation of regulatory ncRNA processing
Regulates: regulates miRNA processing
Child terms with annotated genes: negative regulation of miRNA processing (8); positive regulation of miRNA processing (5); regulation of pre-miRNA processing (6); regulation of primary miRNA processing (5)
